DNA replication-dependent chromatin disassembly
Bos taurus, Gene Ontology annotations

The disruption of nucleosomes during DNA replication to allow the replication machinery to access the DNA.

Identifier: GO:0140889
Parent terms: is a chromatin organization
Aspect: biological process
Evidence codes: IEA electronic annotation

Genes annotated directly (2):
- ING4 (inhibitor of growth family member 4): involved in, IEA
- DAXX (death domain associated protein): involved in, IEA
